GO0043995 histone acetyltransferase activity h4 k5 specific
Rattus norvegicus, miEAA, miRWalk GO mature

microRNAs (1):
rno-miR-290
